# Recurrent bronchitis

Organism: Homo sapiens
Source: DisGeNET, all sources
Class: Disease or Syndrome

Score 0.1 to 0.3 (27):
ATM, CD19, MS4A1, CD79A, CD79B, CD81, CR2, DRC4, IL2RG, MGP, NBN, NFKB1, NFKB2, PLG, PRKCD, RPGR, TAP1, TAP2, TAPBP, TNFSF12, TNFRSF13B, IL17RA, ICOS, HYDIN, GNPTAB,
TNFRSF13C, DNAAF1

Score below 0.1, mostly text-mined (2):
IRF4 SFTPD

UMLS: C0741796
